Transcription factor: CSRNP2 (cysteine and serine rich nuclear protein 2)
Species: Homo sapiens
Database: ChEA3 tissue library, muscle
Content: genes co-expressed with the factor in samples of this tissue

Co-expressed genes (300):
SOX11, NES, MOB1B, VASH2, NUAK1, NCKAP5L, ZBED4, KIAA1549, RAB15, KIF5B, MRAS, EIF4G2, ENO1P2, GPC2, TUBA1A, HTR3E, PURB, NCAM1, IGFBPL1, HEYL, PLXNA1, ST8SIA2, SCYL2, ADGRA1, CLSTN2,
FCHSD2, PALLD, TRAF4, AJUBA, ITGA6, MAPK1, AREL1, MACF1, UBE2J1, RASSF4, MED1, SPATS2L, ZSWIM6, AFF4, TUBB6, LZTS1, PACSIN1, SPTAN1, BCAS1, GSK3B, MLLT11, MAP3K7, WWTR1, ETV5, ATAT1,
MTCL2, ELAVL2, AQP3, DCLK1, CASP3, PKP1, KLF5, DTX4, CDK5R1, C21orf91, CDC42SE1, PCDH19, INPPL1, CCNY, EXOG, MAP1A, TENM3, MYMK, C5orf24, TAMALIN, KRT80, CTNNA1, MMP11, SHF, SEMA4C,
DAG1, BMPR2, LDLRAD3, DIP2B, FOLR1, TET3, RCOR1, PLEKHG5, KCNA10, F13A1, HES6, CH507-42P11.2, LRRN1, DDX5, CMKLR1, IFFO2, PIPOX, SERTAD2, PCGF3, CTNND1, MFSD2A, TAS1R1, WWC2, JPT1, LUZP1,
RC3H2, SLC6A16, VPS37B, PNMA1, MEGF10, EGLN3, PEA15, TRIM36, LFNG, PALM2AKAP2, AZIN2, CRY1, LYPD6, LIMK2, SYT8, OLFML2A, TSPYL4, KREMEN2, DCLK2, PPME1, CBL, CCNJ, PRUNE2, ZBTB7C, C1QL4,
CLIC4, CHST3, NPNT, PLEKHG2, DYNC1LI2, ADORA1, CCDC54, TEAD2, VN1R83P, TDG, AL590762.7, ANKS1A, PANK3, ATXN1L, ADAM19, STYK1, MYOG, TTC24, MPRIP, RTN4, FAM168B, MAPRE1, CRMP1, RBP1, AIF1L,
MICALL1, PPM1E, ZNF878, CHRM4, CCDC88A, PRKX, KCNH1, PTPN21, JAM3, HIVEP3, ZBTB39, ADGRG5, KIF2A, CHRNA1, STK38, TNFAIP1, GRAMD2B, TP53BP1, SRGAP2, KLC1, HIVEP1, ADAMTS7P3, DVL3, SERPINB12, DRC2,
CD24, THSD1, CORO7, LRCH1, CEACAM16, DOK3, ARMCX2, SGPL1, TRIO, RASA1, STARD13, DBN1, JAM2, L1CAM, TENT4A, REEP1, CYTH2, USP32P3, OTUD3, BOK, SLC6A17, RP11-573M3.3, LANCL2, SUPT20H, PNMA8A,
CH507-9B2.1, PGBD5, UBTD2, GPR153, ASH2LP1, TUFT1, BICD1, ANKRD1, PCDHB14, ZSCAN9, HHAT, GNB1, NCS1, GAB2, LHX4, CDK6, DIPK2A, PRR5, NTM, CDH15, FADS3, SPARC, MTSS2, VN1R81P, AGFG1,
YME1L1, PRICKLE1, SELENOI, CDK18, PROSER1, BEND3, MAP1B, DRGX, ANKRD52, VASH1, C6orf15, ZMYM2, GABRR2, KISS1, CSNK2A2, ACTC1, TTC9, ARHGAP39, FRAS1, MYBPH, CSGALNACT2, PSD2, SDC2, BTG1, SUPT7L,
STMN1, PNPLA3, SPTBN1, VAV2, DAPK1, TIAM1, CELF2, CCNT2, LMO7, PCDHB18P, TJP1, WNT10A, RALGAPB, CFAP20, CNN3, BICD2, PPRC1, FGFR4, PPFIBP1, TGFB2, TP53BP2, CDV3, MEX3C, ZNF134, AC010878.3,
CDC73, DDX42, TRIM33, MTMR9, TRIM44, ZNF668, REST, ARHGAP35, QRICH1, PITPNM3, HMGXB3, TANC2, ZNF655, UTP3, NUP93, RP11-214K3.5, SRSF6, CTD-2027I19.2, CEP170B, TRIM55, TMEM72, SORT1, PBRM1, SSH1, TNFSF4
